Organism: Homo sapiens
Source: Enrichr library DisGeNET
Set type: genes associated with a disease
Resource: https://www.disgenet.org

Genes (80):
MIR34B, RELA, HIF1A, EPAS1, PUF60, POLR1H, S100A6, CCND1, AHR, MIR369, IL12B, F2R, MIR379, STIM1, IFNB1, HRAS, VEGFA, KDR, MIR770, MIR506, HRH2, IFNG, MIR143, NTSR1, ERBB2,
MIR382, KPNA2, MIR370, MIR431, MIR381, TP63, BRAF, L1CAM, IL12A, FLT3, IL24, COL18A1, TP53, EPCAM, ENO2, BSG, MIR487B, SPP1, IL1A, TOB1, EIF3B, NRAS, PRNP, HGF, IL2,
NDRG2, MIR485, ABL1, TNF, URI1, BCR, KIF11, MIR337, MIR758, SPARC, MIR1193, AXL, MIR654, NTS, MIR495, CDH1, RB1, NQO1, PDPN, IL1B, ARNT, KRAS, MIR433, PCNA, MIR376B,
TNFSF10, ERGIC3, IL18, CDK4, MIR300

Gene set: Neoplasms, Experimental
